GO term: peptidyl-lysine N6-myristoyltransferase activity
Species: Canis lupus familiaris
Database: Gene Ontology annotations
Description: Catalysis of the transfer of a myristoyl group to the N6 nitrogen atom on a lysine residue of a peptide or protein molecule.
Identifier: GO:0018030
Parent terms: is a myristoyltransferase activity; is a catalytic activity, acting on a protein
Aspect: molecular function
Evidence codes: IEA electronic annotation

Genes annotated directly (1):
- NMT2 (N-myristoyltransferase 2): enables, IEA
